# aggrephagy (GO:0035973)

Organism: Caenorhabditis elegans
Source: WormEnrichr library Coexpression Predicted GO Biological Process 2018
Set type: genes predicted for the term from their co-expression with genes already linked to it

Genes (113):
F20D6.9, ksr-1, R08D7.7, C56E6.2, F23C8.13, ceh-16, lin-66, cst-1, wht-1, fkh-10, epg-7, ced-10, ash-2, srh-235, srh-111, dhcr-7, mig-2, fkb-1, srh-122, timp-1, let-607, isp-1, unc-129, dpy-27, cnc-5,
lsy-2, gldi-4, srh-67, srh-203, nsy-7, zfp-3, lgg-2, F18E3.10, ldb-1, cox-5B, pix-1, F54E7.9, egl-9, gpb-2, maea-1, srh-187, lhpp-1, hrpa-2, ain-1, let-19, srh-289, eat-16, hmg-1.2, dct-1, kal-1,
srh-236, dsh-1, taf-7.1, srh-257, lgg-1, sms-2, R09D1.13, pmk-1, fox-1, obr-3, ceh-13, his-72, srh-251, srh-288, cnc-1, sucl-1, mec-6, emre-1, sdn-1, rcan-1, C27F2.4, pptr-1, unc-62, C36E6.2, ZK1053.7,
Y54G11A.9, twk-49, rnh-1.0, rab-14, lsm-3, gcy-35, gnrr-2, ceh-20, srh-104, C17H11.6, arf-1, syx-3, lin-26, copz-1, egl-26, Y94A7B.11, vhl-1, tig-3, ergi-3, bli-5, srh-141, srh-301, let-381, epg-9, ubc-3,
dhhc-10, cox-5A, flwr-1, epc-1, F36D4.4, asp-19, cap-2, casc-3, puf-9, srh-50, lnp-1, mgl-1, ags-3
